GO term: cAMP catabolic process
Species: Xenopus laevis
Database: Gene Ontology annotations
Description: The chemical reactions and pathways resulting in the breakdown of the nucleotide cAMP (cyclic AMP, adenosine 3',5'-cyclophosphate).
Identifier: GO:0006198
Synonyms: 3',5' cAMP catabolic process; 3',5' cAMP catabolism; 3',5'-cAMP catabolic process; 3',5'-cAMP catabolism; adenosine 3',5'-cyclophosphate catabolic process; adenosine 3',5'-cyclophosphate catabolism
Parent terms: is a purine ribonucleotide catabolic process; is a cyclic nucleotide catabolic process; is a cAMP metabolic process
Aspect: biological process
Evidence codes: IEA electronic annotation

Genes annotated directly: acts upstream of or within, IEA (6):
- pde8a.L (phosphodiesterase 8A L homeolog)
- pde4b.L (phosphodiesterase 4B L homeolog)
- pde4c.S (phosphodiesterase 4C S homeolog)
- pde8a.S (phosphodiesterase 8A S homeolog)
- pde4b.S (phosphodiesterase 4B S homeolog)
- pde4a.S (phosphodiesterase 4A S homeolog)
